Compound: ALECTINIB
Species: Homo sapiens
Database: Probes & Drugs

Targets (35):
- CLK2 (CDC like kinase 2): biochemical pActivity 5.63
- NR1I2 (nuclear receptor subfamily 1 group I member 2): biochemical pActivity 5.47
- SRPK2 (SRSF protein kinase 2): biochemical pActivity 7.55
- ESR1 (estrogen receptor 1): biochemical pActivity 5.57
- SLC6A4 (solute carrier family 6 member 4): biochemical pActivity 6.0
- CSNK1G2 (casein kinase 1 gamma 2): biochemical pActivity 6.29
- CLK1 (CDC like kinase 1): biochemical pActivity 4.53
- ABCB11 (ATP binding cassette subfamily B member 11): biochemical pActivity 5.75
- ALK (ALK receptor tyrosine kinase): cellular pActivity 7.25
- EML4 (EMAP like 4): cellular pActivity 7.25
- PDE4A (phosphodiesterase 4A): biochemical pActivity 4.62
- EGFR (epidermal growth factor receptor): biochemical pActivity 5.48
- ACOX3 (acyl-CoA oxidase 3, pristanoyl): biochemical pActivity 5.58
- ACOX1 (acyl-CoA oxidase 1): biochemical pActivity 6.57
- ADORA3 (adenosine A3 receptor): biochemical pActivity 5.85
- MET (MET proto-oncogene, receptor tyrosine kinase): inhibitor; biochemical pActivity 5.3
- ABCG2 (ATP binding cassette subfamily G member 2 (JR blood group)): cellular pActivity 5.82
- RET (ret proto-oncogene): biochemical pActivity 7.5
- PGR (progesterone receptor): biochemical pActivity 5.0
- DRD3 (dopamine receptor D3): biochemical pActivity 6.32
- HTR2B (5-hydroxytryptamine receptor 2B): cellular pActivity 6.32
- NTRK1 (neurotrophic receptor tyrosine kinase 1): biochemical pActivity 7.22
- PHKG2 (phosphorylase kinase catalytic subunit gamma 2): biochemical pActivity 5.77
- DRD1 (dopamine receptor D1): cellular pActivity 5.35
- SLC6A2 (solute carrier family 6 member 2): biochemical pActivity 4.87
- EPHA1 (EPH receptor A1): biochemical pActivity 6.71
- ROS1 (ROS proto-oncogene 1, receptor tyrosine kinase): biochemical pActivity 5.66
- CAMKK2 (calcium/calmodulin dependent protein kinase kinase 2): biochemical pActivity 4.45
- AR (androgen receptor): biochemical pActivity 5.14
- KDR (kinase insert domain receptor): biochemical pActivity 5.85
- FER (FER tyrosine kinase): biochemical pActivity 5.42
- SRPK1 (SRSF protein kinase 1): biochemical pActivity 7.34
- PDE3A (phosphodiesterase 3A): biochemical pActivity 5.28
- CLK3 (CDC like kinase 3): biochemical pActivity 5.86
- GAK (cyclin G associated kinase): biochemical pActivity 6.59
